Organism: Gallus gallus
Source: Gene Ontology annotations
Aspect: biological process
Evidence codes: IBA biological aspect of ancestor; IEA electronic annotation

Genes annotated directly (2):
- TICAM1 (toll like receptor adaptor molecule 1): involved in, IEA
- TLR3 (toll like receptor 3): involved in, IEA

Genes annotated directly: involved in, IBA (11):
A0A8V0YIF6 A0A8V0Y5K4 A0A8V0YIQ0 LOC100858177 IFNKL1 LOC121106526 A0A8V0Y5L9 IFNA3 IFNW1 LOC768614 LOC776018

Further genes annotated to more specific terms (5):
CGAS, IFIH1, MUL1, TMEM173, ZAP1

GO term: response to exogenous dsRNA
Any process that results in a change in state or activity of a cell or an organism (in terms of movement, secretion, enzyme production, gene expression, etc.) as a result of an exogenous double-stranded RNA stimulus.
Identifier: GO:0043330
Synonyms: response to exogenous double-stranded RNA
Parent terms: is a response to dsRNA
Child terms with annotated genes: cellular response to exogenous dsRNA (5)
